Compound: 2,6-Pyridinedicarboxylic acid
Species: Homo sapiens
Database: DSigDB
Evidence: ChEMBL activity

Targets (1):
- KDM4E (lysine demethylase 4E): Potency 8912.5 nM
